Gene set: ARNTL2 human tf ARCHS4 coexpression
Species: Homo sapiens
Database: Enrichr library ARCHS4 TFs Coexp
Set type: genes whose expression correlates most with the named gene across public RNA-seq samples
Resource: http://amp.pharm.mssm.edu/archs4

Genes (299):
A2ML1, ABCE1, AC090094.1, ACTN1, ACTN4, ADAM9, ADGRF4, ADK, AHNAK2, AJUBA, ALCAM, ALDH1A3, ANLN, ANXA1, ANXA2, ANXA8, ANXA8L1, ARHGAP11A, ARHGAP29, ARHGEF28, ARSJ, ASAP2, ASCC3, ASPH, ATL3,
ATP13A3, B4GALT1, BAG2, BAIAP2L1, BCAR3, BNC1, BZW1, BZW1P2, C12orf75, CALR, CAPN14, CAPN2, CAST, CAV1, CAV2, CAVIN1, CCND1, CCT6A, CD109, CD59, CDCP1, CDH3, CEP55, CGAS, CIP2A,
CLCF1, CLDN16, CLIC4, CLTB, CLTC, COL13A1, COL17A1, COL7A1, CRIM1, CRYBG1, CSTA, CSTB, CTNNAL1, CTPS1, DCBLD1, DCBLD2, DDX21, DEPDC1, DKK1, DPY19L1, DSC3, DSE, DSG3, DUSP4, DUSP5,
ECT2, EHD4, EHF, EIF2AK2, EIF2S1, EIF4G1, EMP1, EPHA2, EREG, ERO1A, ERRFI1, ETF1, ETV7, EXT1, EXT2, F3, FERMT1, FGFBP1, FLNB, FNDC3B, FOSL1, FOXM1, FRMD6, FSTL3, FUT8,
FZD6, GALNT3, GBP6, GIPC1, GJB2, GJB3, GJB5, GNG12, GNPNAT1, GPR87, GRHL3, HAS3, HDLBP, HEPHL1, HES2, HMGA2, HRH1, HSP90B1, HSPA8, ICMT, IFFO2, IFNWP19, IL1A, IL20RB, IL36RN,
INHBA, IPO5, IPO7, IRAK1, IRF6, ITGA3, ITGA6, ITGAV, ITGB1, ITGB4, ITPR3, ITPRIPL2, KIF23, KLHL5, KLK10, KPNB1, KRT13, KRT14, KRT17, KRT4, KRT5, KRT6A, KRT7, KRT81, KTN1,
LAD1, LAMA3, LAMB3, LAMC2, LDLR, LIMA1, LMAN1, LMNB2, LRRC59, LTBR, MAL2, MBD2, MCFD2, MELK, MET, MFN1, MICALL1, MPZL2, MSANTD3, MTDH, MYO1B, MYO1C, MYO1E, MYOF, NAA50,
NCEH1, NCKAP1, NFE2L3, NIBAN2, NRP1, NSD2, NT5E, OSMR, OTULIN, PALM2AKAP2, PARD3, PDIA4, PERP, PFKP, PHLDB2, PI4K2B, PKM, PKP1, PKP3, PLAU, PLEK2, PLEKHN1, PLOD2, PLS3, POFUT1,
POP1, PPFIBP1, PPL, PPP1R14B, PPP4R1, PSMD2, PTHLH, PTPN11, PTPN14, PTPRK, PVR, RACGAP1, RAD23B, RAET1L, RAI14, RBBP8, RHCG, RHOC, RHOD, RIPK4, RP11-1166P10.1, RP11-989E6.13, RPL7L1, RPS6KA4, S100A14,
S100A16, SAA1, SACK1G, SAMD9, SCEL, SDC1, SDC4, SEC23A, SEMA7A, SEPTIN10, SERPINB13, SERPINB5, SERPINE1, SFN, SGMS2, SH3RF2, SHB, SHC1, SLC20A1, SLCO1B3, SLK, SMAD3, SMTN, SMURF2, SNX9,
SPATS2L, SPINK5, SPRR1B, SSR3, SYNJ2, TACSTD2, TARS1, TAX1BP3, TCF19, TFAM, TFDP1, TGFA, TGM1, THBS1, TINAGL1, TJP2, TMED7-TICAM2, TMOD3, TMPRSS11B, TMPRSS11D, TNFRSF12A, TNPO1, TNS4, TP63, TPM4,
TPX2, TRIM16, TRIM29, TRIO, TRNP1, TUBB6, TWF1, TXNRD1, UAP1, UBE2Z, UBE3C, UHMK1, VANGL1, VCL, VEGFC, WDR43, XPOT, YAP1, YES1, ZBTB38, ZDHHC5, ZFP91, ZNF185, ZNFX1
